Organism: Homo sapiens
Source: Enrichr library Epigenomics Roadmap HM ChIP-seq
Set type: genes marked by a histone modification in a cell type, from ChIP-seq
Resource: http://www.roadmapepigenomics.org/

Genes (88):
- ZNF490 (zinc finger protein 490)
- ZNF716 (zinc finger protein 716)
- LXN (latexin)
- HUS1B (HUS1 checkpoint clamp component B)
- MIR30B (microRNA 30b)
- EPB41L1 (erythrocyte membrane protein band 4.1 like 1)
- PRH1 (proline rich protein HaeIII subfamily 1)
- MIR127 (microRNA 127)
- FKBP2 (FKBP prolyl isomerase 2)
- SPATA9 (spermatogenesis associated 9)
- TCP10L (t-complex 10 like)
- IGFLR1 (IGF like family receptor 1)
- MIR135A1 (microRNA 135a-1)
- MIR483 (microRNA 483)
- LRRC37A3 (leucine rich repeat containing 37 member A3)
- R3HDM2 (R3H domain containing 2)
- DDAH2 (DDAH family member 2, ADMA-independent)
- MIR22 (microRNA 22)
- LRRC37A (leucine rich repeat containing 37A)
- ZNF708 (zinc finger protein 708)
- MIR501 (microRNA 501)
- RBPJ (recombination signal binding protein for immunoglobulin kappa J region)
- CDCA3 (cell division cycle associated 3)
- CCDC18 (coiled-coil domain containing 18)
- MIR365A (microRNA 365a)
- USP5 (ubiquitin specific peptidase 5)
- MIR103A2 (microRNA 103a-2)
- MIR3064 (microRNA 3064)
- PLA2G4B (phospholipase A2 group IVB)
- UTP14A (UTP14A small subunit processome component)
- ZNF90 (zinc finger protein 90)
- GDPD3 (glycerophosphodiester phosphodiesterase domain containing 3)
- PRB2 (proline rich protein BstNI subfamily 2)
- ZNF728 (zinc finger protein 728)
- MIR302C (microRNA 302c)
- GDI1 (GDP dissociation inhibitor 1)
- PLEKHG4 (pleckstrin homology and RhoGEF domain containing G4)
- GPR146 (G protein-coupled receptor 146)
- PTPRA (protein tyrosine phosphatase receptor type A)
- MIR299 (microRNA 299)
- SNORA64 (small nucleolar RNA, H/ACA box 64)
- NRON (non-coding repressor of NFAT)
- ZNHIT2 (zinc finger HIT-type containing 2)
- MGAT5 (alpha-1,6-mannosylglycoprotein 6-beta-N-acetylglucosaminyltransferase)
- PRB1 (proline rich protein BstNI subfamily 1)
- JMJD7-PLA2G4B (JMJD7-PLA2G4B readthrough)
- DENND2A (DENN domain containing 2A)
- MIR30C1 (microRNA 30c-1)
- PRH2 (proline rich protein HaeIII subfamily 2)
- STOML2 (stomatin like 2)
- ACADS (acyl-CoA dehydrogenase short chain)
- PRB4 (proline rich protein BstNI subfamily 4)
- MIR874 (microRNA 874)
- JTB (jumping translocation breakpoint)
- MIR302B (microRNA 302b)
- TAF10 (TATA-box binding protein associated factor 10)
- PRB3 (proline rich protein BstNI subfamily 3)
- ZNF718 (zinc finger protein 718)
- MIR10B (microRNA 10b)
- SNORD33 (small nucleolar RNA, C/D box 33)
- ZNF726 (zinc finger protein 726)
- ZMAT2 (zinc finger matrin-type 2)
- CCDC125 (coiled-coil domain containing 125)
- ABHD16B (abhydrolase domain containing 16B)
- MEG8 (maternally expressed 8, small nucleolar RNA host gene)
- UTP14C (UTP14C small subunit processome component)
- MIRLET7D (microRNA let-7d)
- LRRC37A2 (leucine rich repeat containing 37 member A2)
- ITPRIP (inositol 1,4,5-trisphosphate receptor interacting protein)
- DQX1 (DEAQ-box RNA dependent ATPase 1)
- ZFP36L2 (ZFP36 like 2 zinc finger CCCH-type)
- MIR26B (microRNA 26b)
- ITGAE (integrin subunit alpha E)
- ZNF117 (zinc finger protein 117)
- MIR671 (microRNA 671)
- ZNF732 (zinc finger protein 732)
- LRRC37B (leucine rich repeat containing 37B)
- MIR411 (microRNA 411)
- ADAM21 (ADAM metallopeptidase domain 21)
- MIR500A (microRNA 500a)
- IL1R1 (interleukin 1 receptor type 1)
- POLA1 (DNA polymerase alpha 1, catalytic subunit)
- DNAJB7 (DnaJ heat shock protein family (Hsp40) member B7)
- GABRR2 (gamma-aminobutyric acid type A receptor subunit rho2)
- CDR1 (cerebellar degeneration related 1)
- MIR500B (microRNA 500b)
- SNORD34 (small nucleolar RNA, C/D box 34)
- ZNF595 (zinc finger protein 595)

Gene list: H3K36me3 Adipose Nuclei
